Organism: Homo sapiens
Source: Gene Ontology annotations
Aspect: molecular function
Evidence codes: IBA biological aspect of ancestor; IDA direct assay; IEA electronic annotation; TAS traceable author statement

Genes annotated directly (6):
- APOC1 (apolipoprotein C1): enables, TAS PMID:18992221
- APOE (apolipoprotein E): enables, IDA PMID:15654758; IBA; IEA
- APOA2 (apolipoprotein A2): enables, IDA PMID:14967812
- APOA5 (apolipoprotein A5): enables, IBA
- APOA4 (apolipoprotein A4): enables, IDA PMID:1935934; IBA
- APOA1 (apolipoprotein A1): enables, IDA PMID:4335615; IBA

GO term: phosphatidylcholine-sterol O-acyltransferase activator activity
Binds to and increases the activity of phosphatidylcholine-sterol O-acyltransferase.
Identifier: GO:0060228
Parent terms: is a enzyme activator activity
